foreskin
Homo sapiens, Harmonizome dataset GeneRIF Biological Term Annotations

A fold of skin that covers the glans of the penis. (Experimental Factor Ontology, EFO_0001664)

Set type: biological term
Association: gene-biological term associations from literature-supported statements describing functions of genes
Measurement: association by literature curation

Genes (18):
AFF2, AR, ATF3, BAX, BCL2, CASP3, CCL5, CD38, CRHR1, FMR1, HDC, IVL, NFE2L2, PECAM1, RBL2, TERT, TP63, ZEB1
